ZNF3 (zinc finger protein 3)
Homo sapiens, ChEA3 tissue library, osteoblast

Content: genes co-expressed with the factor in samples of this tissue

Co-expressed genes (300):
RAB13 C5orf63 CDC26 SLIRP AC092933.4 OR5BD1P COX6C RP11-380D15.2 RP3-499B10.3 RBIS PIN4 MRPS18C MCMDC2 ENY2 HMGB1P17 DSCR4 ECEL1P1 PFDN6 MRPL13 KIAA1210 LSM5 RPL31 CTRC OARD1 ACYP1
ATP5MJ SELENOK KGD4 AAMDC NDUFB3 RP11-44M6.3 GCHFR ATP5MK SF3B6 SNRPE TZMP1 TEX101 FMC1 BTBD17 MRPL33 TPRKB PTRHD1 TRPM6 HSPE1 PCNPP2 PRR34 CENPW PET100 PECAM1 RP11-570L14.1
RPL37 SV2C HES2 AC093826.1 PAIP2B RPL41 C16orf95 ROMO1 H2AC25 TSLIG1 SPATA31D4 UQCC5 USP17L6P DNAJC19 SEM1 PRAMEF33 MRPS17 RAD51C FOXA2 COX7B DEMA1 RPL26 NDUFB6 KLK2 SPIB
CDKN3 TMA7 RP11-66N5.2 LSM3 MTND2P12 PDCD5 BPIFA2 OLA1P2 SREK1IP1 NDUFB1 MRPL57 RPS17 OR4F17 SNRPG SELENOH BOLA2B BLOC1S1 RP11-229P13.2 BOLA3 KRT8P7 PFDN4 EEF1E1 RPS24 NDUFAF8 MRPS28
CMC2 KRABD1 SNRPF NDUFA1 RBX1 RPS12 C12orf57 NDUFS5 MRPS22 GCNT1P5 ACSL6 ITGA2B NDUFB8 CFAP68 HMGN5 SMDT1 ZRSR2 LRAT OTOP2 CCDC167 ATP5PF UQCR11 MOCS2 MND1 UBL5
COX17 RPL36AL UQCRB EXOSC3 MIX23 SNAPC5 COX7A2 DBIL5P NDUFS4 NSA2 YBEY NDUFC1 COX6B1 AC090498.1 NDUFA2 TRIM7 OR7E156P ATP5F1E COX7C MS4A10 TMEM160 ITGAE MRPL40 MRPL51 DPY30
ITGB3BP SEC14L3 IGKV1D-17 RPS23 RND1 TMEM256 MRPL47 MAGOH POLR2K RP11-58E21.1 RPL7 MRPS33 C22orf39 PAM16 RP9 RPS27 METTL5 SMIM10L1 TAAR4P VCF2 CCDC148 OR4C3 OR1I1 LAGE3 BCAS2
RPS19 RPS15A RP11-641C17.4 SMIM26 NDUFA6 NAA38 MICOS10 CMC1 ZNF157 HINT2 PCLAF RP11-398J16.1 RIDA DOCK8-AS1 SUMO1 RPS27L RP11-390M11.1 NUDCD2 PROP1 ATP5IF1 RPL39L CETN3 CHCHD5 CCDC34 COMMD6
SLC22A6 HHATL FSD2 B3GALT1 TCEAL2 NUDT1 MAGOHB RPL30 TOMM7 DDT BCCIP RPS19BP1 CH17-472G23.2 SIVA1 TMBIM7P VIL1 SVIP SLC2A4 SYF2 C19orf81 CSKMT TATDN1 TMEM126A NENF LAMTOR4
TMSB15B CCDC88B POU2F3 PTPMT1 RP1-101G11.2 LCN8 RPL32 C1orf167 ANAPC11 RP11-452G18.2 SNRPD1 CIAO2A TOMM5 HNRNPA1L3 SS18L2 MTHFS BBLN IFI27L1 ZSWIM7 OIP5 HSCB GTF2A2 COA6 CEACAM8 SURF2
GTF2H5 COX6B2 SWI5 RP11-613M5.2 MRPL27 LMOD3 RWDD1 NDUFS6 APIP CHCHD1 RPAIN CENPQ C8orf88 RPL36A UQCRH DBI MRPL53 MRPS21 FKBP3 IGLV2-23 RP11-820K3.3 NDUFB7 ATP5ME IFT25 KLF17
FAM229B CKS2 UQCR10 SCRT2 COA8 GON7 NCR1 WNT10A ARL16 SUB1 SNF8 DYNLT2B RP11-434D2.9 ETNPPL ELOB LSM7 RPL17 ELOC NDUFB4 CWC15 LAMTOR2 H2BC9 CFAP144P1 ZNHIT3 FBXO48
